# MTREC complex

Organism: Macaca mulatta
Source: Gene Ontology annotations
Aspect: cellular component
Evidence codes: IEA electronic annotation

Protein complex formed by an RNA binding protein Red1, an RNA helicase Mtl1, Red5, Rmn1, Iss10/Pir1, and Ars2/Pir2. This complex is required for the recruitment of the nuclear exosome to Mmi1 nuclear focus. It is likely related to the human CBCN complex. This complex is also known as RNA silencing (NURS) complex.

Genes annotated directly (1):
- ZFC3H1 (zinc finger C3H1-type containing): part of, IEA

Identifier: GO:1990477
Synonyms: Mtl1-Red1 core complex; NURS complex; PAXT complex
Parent terms: is a nuclear protein-containing complex
